Dref (DNA replication-related element factor) (part 2 of 3)
Drosophila melanogaster, TFLink, small- and large-scale evidence

Targets, continued:
CG33232-RA, CG33234, CG33234-RA, CG33256-RA, CG33259, CG33259-RA, CG33260-RB, CG33260-RC, CG33263-RA, CG33272, CG33275-RC, CG3328, CG33285, CG33298, CG33299, CG33299-RC, CG33306, CG33309, CG33322, CG33339-RA, CG33342, CG3335, CG33453, CG33465, CG33465-RB,
CG33474, CG33474-RA, CG33493, CG33493-RA, CG33494, CG33510, CG33515-RA, CG33523, CG33523-RD, CG33544-RA, CG33555-RA, CG33558-RA, CG3356, CG3358, CG33627, CG33631, CG33632, CG33635, CG33635-RA, CG33639, CG3364, CG33664, CG33679, CG33679-RA, CG3368,
CG33691-RB, CG33695, CG33700, CG33704, CG33714-RA, CG33725, CG33771, CG33779-RA, CG33784, CG33791, CG33791-RB, CG33792, CG33796, CG3386, CG33920, CG33923, CG33932, CG33934, CG33941, CG33947, CG33964, CG33965, CG33977-RA, CG33981, CG33995,
CG34001, CG34001-RA, CG34005, CG34005-RA, CG34005-RB, CG34011, CG34015, CG3402, CG34033, CG34033-RA, CG34039-RA, CG34054, CG34054-RA, CG3407, CG3408, CG34115, CG34132, CG34133, CG34140, CG34148, CG34148-RA, CG34149, CG34150, CG34164, CG34179,
CG34192-RA, CG34193, CG34194, CG3420, CG34201, CG34203, CG34206, CG34206-RA, CG34210, CG34212, CG34212-RB, CG34215, CG34217, CG34219-RA, CG34222-RA, CG34230, CG34242-RA, CG34244, CG34248, CG34248-RA, CG34250, CG34256-RA, CG34288, CG34290, CG34291,
CG34299, CG34307, CG34308, CG34312, CG34313, CG34315, CG34317-RA, CG34318-RA, CG34339-RB, CG34345, CG34348, CG34352-RA, CG34355, CG3436, CG34371-RA, CG34376, CG34377, CG34396, CG34408, CG34417, CG34429, CG34442, CG34444, CG34457, CG34461,
CG3448, CG3457, CG3500, CG3505, CG3520, CG3526, CG3529, CG3548, CG3552, CG3589, CG3592, CG3594, CG3618, CG3625, CG3626, CG3630, CG3632, CG3640, CG3650, CG3651, CG3652, CG3655, CG3662, CG3663, CG3698,
CG3702, CG3726, CG3732, CG3735, CG3740, CG3744, CG3764, CG3770, CG3776, CG3777, CG3788, CG3793, CG3803, CG3808, CG3815, CG3823, CG3829, CG3847, CG3862, CG3880, CG3894, CG3902, CG3909, CG3918, CG3919,
CG3927, CG3955, CG3961, CG3982, CG40006, CG4004, CG40045, CG40045-RA, CG40191, CG40191-RB, CG40198, CG4022, CG4023, CG4041, CG40451-RA, CG4049, CG4053, CG4080, CG4098, CG4119, CG41623-RA, CG4174, CG4199, CG42232, CG42233,
CG42233-RB, CG42245, CG42245-RA, CG42258, CG42259, CG42260, CG42260-RA, CG42264, CG42264-RA, CG42267-RB, CG42268, CG42284, CG42299, CG42303-RA, CG42304, CG42306, CG42313-RA, CG42321-RH, CG42324, CG42326, CG42326-RD, CG42336, CG42337, CG42340, CG42353,
CG42354, CG42363-RA, CG42371, CG42374-RA, CG4238, CG42388-RF, CG42389-RG, CG4239, CG42390, CG42390-RB, CG42391, CG42397, CG42445, CG42458-RA, CG42488, CG42495, CG42496, CG42497, CG42504, CG42505, CG42512, CG42516, CG42523, CG42526, CG42534,
CG42535, CG42535-RA, CG42536, CG42536-RA, CG42542, CG42550-RA, CG42554, CG42560-RA, CG42568, CG42581, CG42592, CG42594, CG42613, CG42663, CG42663-RB, CG4267, CG42671, CG42674, CG42680, CG42681, CG4269, CG42694, CG42699, CG42714, CG42724,
CG42733, CG42740-RA, CG42748, CG42749, CG42788, CG42806-RB, CG4281, CG42813-RA, CG42814-RA, CG42815-RA, CG4282, CG42827, CG42828, CG42832, CG42854, CG42855, CG4286, CG4291, CG4293, CG4294, CG4301, CG43054-RA, CG43062-RA, CG43066, CG43069,
CG43072-RA, CG43074, CG43074-RA, CG43078, CG43092, CG43098, CG43102, CG43103-RA, CG43112, CG43113, CG43116, CG43124, CG43124-RA, CG43135, CG43163, CG4318, CG43188, CG43190, CG43191, CG43203, CG43209, CG43229, CG4324, CG43249, CG43277,
CG43293, CG43316, CG4332, CG43346, CG43347, CG43348, CG43373, CG4338, CG43447, CG43449, CG4360, CG43658, CG43703, CG43731, CG43736, CG43737, CG43739, CG4374, CG43740, CG43742, CG43759, CG43776, CG43783, CG43795, CG43813,
CG43844, CG43845, CG43851, CG43861, CG43886, CG43895, CG4390, CG43922, CG43935, CG43954, CG43996, CG44038, CG4404, CG44194, CG4424, CG44245, CG44249, CG44271, CG44286, CG44303, CG44325, CG44362, CG4440, CG44403, CG44406,
CG44434, CG44435, CG4452, CG44532, CG4455, CG4476, CG44774, CG44812, CG4496, CG45049, CG45084, CG45085, CG45086, CG45088, CG45092, CG45099, CG45100, CG4511, CG45122, CG45218, CG4537, CG4553, CG4554, CG4558, CG45603,
CG45676, CG4577, CG4594, CG4598, CG4610, CG4611, CG4612, CG4615, CG4627, CG46280, CG46281, CG4630, CG46307, CG46309, CG46311, CG46312, CG46314, CG46316, CG46318, CG46320, CG46339, CG46385, CG4645, CG46491, CG4669,
CG4678, CG4691, CG4733, CG4734, CG4741, CG4744, CG4763, CG4789, CG4806, CG4820, CG4822, CG4826, CG4831, CG4835, CG4853, CG4854, CG4856, CG4860, CG4887, CG4896, CG4911, CG4914, CG4927, CG4942, CG4949,
CG4970, CG4972, CG4975, CG4982, CG4984, CG4991, CG4995, CG4998, CG5001, CG5003, CG5004, CG5013, CG5043, CG5068, CG5087, CG5104, CG5112, CG5114, CG5116, CG5126, CG5131, CG5134, CG5149, CG5171, CG5174,
CG5180, CG5194, CG5196, CG5199, CG5214, CG5225, CG5240, CG5250, CG5273, CG5274, CG5276, CG5290, CG5292, CG5323, CG5327, CG5329, CG5339, CG5346, CG5355, CG5359, CG5377, CG5381, CG5388, CG5390, CG5435,
CG5439, CG5446, CG5455, CG5466, CG5478, CG5500, CG5510, CG5539, CG5555, CG5558, CG5568, CG5569, CG5592, CG5653, CG5674, CG5676, CG5681, CG5697, CG5715, CG5726, CG5757, CG5767, CG5787, CG5793, CG5800,
CG5805, CG5808, CG5822, CG5823, CG5828, CG5846, CG5850, CG5861, CG5877, CG5880, CG5885, CG5886, CG5913, CG5916, CG5938, CG5946, CG5953, CG5973, CG5986, CG5989, CG6001, CG6005, CG6006, CG6013, CG6015,
CG6023, CG6040, CG6055, CG6083, CG6094, CG6100, CG6106, CG6163, CG6178, CG6180, CG6191, CG6195, CG6204, CG6220, CG6230, CG6277, CG6280, CG6282, CG6293, CG6294, CG6299, CG6301, CG6310, CG6324, CG6325,
CG6329, CG6340, CG6357, CG6409, CG6415, CG6418, CG6420, CG6421, CG6425, CG6428, CG6429, CG6441, CG6443, CG6465, CG6470, CG6479, CG6482, CG6484, CG6511, CG6565, CG6569, CG6583, CG6602, CG6628, CG6652,
CG6656, CG6661, CG6664, CG6676, CG6678, CG6685, CG6695, CG6707, CG6761, CG6785, CG6788, CG6791, CG6800, CG6830, CG6833, CG6843, CG6845, CG6873, CG6878, CG6891, CG6923, CG6927, CG6928, CG6931, CG6933,
CG6959, CG6961, CG6962, CG6983, CG6984, CG6994, CG6999, CG7006, CG7011, CG7016, CG7029, CG7044, CG7049, CG7059, CG7071, CG7079, CG7080, CG7094, CG7101, CG7110, CG7115, CG7120, CG7130, CG7131, CG7133,
CG7139, CG7142, CG7148, CG7156, CG7166, CG7168, CG7179, CG7182, CG7201, CG7202, CG7208, CG7220, CG7227, CG7246, CG7251, CG7272, CG7275, CG7289, CG7322, CG7326, CG7328, CG7335, CG7341, CG7368, CG7369,
CG7376, CG7379, CG7384, CG7386, CG7387, CG7394, CG7407, CG7453, CG7460, CG7477, CG7484, CG7488, CG7509, CG7518, CG7519, CG7523, CG7536, CG7546, CG7550, CG7551, CG7556, CG7565, CG7582, CG7600, CG7607,
CG7627, CG7646, CG7656, CG7692, CG7707, CG7714, CG7720, CG7724, CG7728, CG7730, CG7737, CG7739, CG7744, CG7745, CG7747, CG7772, CG7781, CG7785, CG7791, CG7798, CG7800, CG7824, CG7849, CG7871, CG7878,
CG7879, CG7881, CG7889, CG7900, CG7903, CG7906, CG7910, CG7914, CG7920, CG7943, CG7945, CG7950, CG7963, CG7966, CG7968, CG7985, CG7987, CG7992, CG7997, CG8001, CG8008, CG8010, CG8020, CG8026, CG8031,
CG8032, CG8036, CG8046, CG8064, CG8066, CG8079, CG8087, CG8089, CG8093, CG8097, CG8100, CG8112, CG8132, CG8142, CG8149, CG8155, CG8159, CG8172, CG8173, CG8176, CG8187, CG8191, CG8195, CG8197, CG8204,
CG8206, CG8229, CG8243, CG8248, CG8249, CG8281, CG8289, CG8292, CG8298, CG8312, CG8319, CG8321, CG8326, CG8353, CG8360, CG8366, CG8372, CG8379, CG8389, CG8405, CG8407, CG8420, CG8441, CG8460, CG8461,
CG8478, CG8490, CG8500, CG8516, CG8531, CG8547, CG8562, CG8569, CG8578, CG8600, CG8613, CG8617, CG8630, CG8641, CG8642, CG8661, CG8668, CG8675, CG8677, CG8679, CG8708, CG8726, CG8728, CG8765, CG8768,
CG8778, CG8785, CG8788, CG8810, CG8814, CG8818, CG8837, CG8839, CG8841, CG8861, CG8870, CG8888, CG8908, CG8915, CG8916, CG8925, CG8927, CG8929, CG8939, CG8944, CG8950, CG8993, CG9003, CG9008, CG9018,
CG9030, CG9067, CG9084, CG9106, CG9107, CG9109, CG9114, CG9135, CG9147, CG9150, CG9171, CG9173, CG9175, CG9205, CG9215, CG9216, CG9222, CG9240, CG9257, CG9281, CG9294, CG9300, CG9302, CG9304, CG9313,
CG9328, CG9329, CG9330, CG9331, CG9344, CG9346, CG9356, CG9380, CG9399, CG9406, CG9427, CG9436, CG9444, CG9445, CG9449, CG9469, CG9471, CG9480, CG9485, CG9500, CG9522, CG9536, CG9577, CG9581, CG9586,
CG9599, CG9609, CG9616, CG9626, CG9631, CG9636, CG9643, CG9645, CG9646, CG9663, CG9667, CG9674, CG9737, CG9752, CG9775, CG9777, CG9784, CG9795, CG9812, CG9815, CG9837, CG9839, CG9875, CG9890, CG9896,
CG9902, CG9915, CG9917, CG9919, CG9920, CG9921, CG9922, CG9926, CG9932, CG9945, CG9948, CG9962, CG9986, CG9988, CG9992, Charon, chas, chb, Chc, Chchd2, Chchd3, Chd1, Chd3, Chd64, CheA29a,
CheA56a, CheA84a, CheB38c, CheB42c, CheB42c-RA, CheB53b, CheB93a, CheB93b, CheB93b-RA, cher, CHES-1-like, CHES-1-like-RA, CHES-1-like-RB, Chi, chic, chico, chif, chk, CHKov1, ChLD3, chm, chm-RA, Chmp1, CHMP2B, chn,
CHOp24, Chpf, Chrac-14, Chrac-16, Chro, Chsy, ChT, Cht10, Cht11, Cht2, Cht7, ci, Ciao1, CIAPIN1, cib, cic, cid, cindr, Cip4, Cip4-RB, Cipc, Cirl, Cisd2, Ciz1, ck,
Cka, CkIalpha, CkIIalpha, CkIIalpha-i1, CkIIbeta, CkIIbeta2, ckn, Cks30A, Cks85A, Claspin, Clbn, Clc, ClC-a, ClC-b, ClC-c, Clic, CLIP-190, Cln3, Cln7, Clp, ClpX, CLS, clu, cm, cmet,
Cmpk, cn, Cnb, cnc, Cndp2, Cngl, cni, cnk, CNMa, CNMaR, cnn, cno, Cnot4, Cnx99A, Coa7, Cog2, coil, cola, cold, comm2, comm3, comt, Con, Cont, conv,
Coq2, Coq3, Coq5, Coq6, Coq9, cora, CoRest, coro, corolla, cort, Cortactin, cos, Cow, Cox17, COX4, COX5A, COX5B, COX5BL, COX6B, COX7A, COX7AL, COX7AL2, COX7C, COX7CL, COX8,
Cp110, Cp110-RC, Cp190, Cp7Fb, Cp7Fc, Cp7Fc-RA, cpa, cpb, Cpes, cpo, Cpr, Cpr47Ea, Cpr47Ed, Cpr47Ed-RA, Cpr47Ef, Cpr60D, Cpr62Ba, Cpr62Ba-RB, Cpr64Ac, Cpr67Fb, Cpr76Ba, Cpr76Bc, Cpr92F, Cpsf100, Cpsf160,
Cpsf5, CPT2, cpx, CR14117, Crag, crb, crc, CrebB, Creld, CRIF, Crk, crn, crok, crol, crp, crq, Crtc, Cse1, Csk, Csl4, CSN3, CSN4, CSN5, CSN6, CSN7,
CSN8, Csp, CstF50, CstF64, csw, ct, CT19744, CtBP, CTCF, ctp, Ctr1A, Ctr1A-RA, Ctr1B, Ctr9, ctrip, CtsB, CtsK2, CtsL1, Cubn2, cue, cuff, Cul1, Cul2, Cul4, Cul5,
Cul6, cv, cv-c, cwo, cyc, CycA, CycB, CycB3, CycD, CycE, CycG, CycJ, CycT, CycY, Cyfip, CYLD, Cyp1, Cyp18a1, Cyp28d1, Cyp304a1, Cyp316a1, Cyp317a1, cyp33, Cyp40, Cyp49a1,
Cyp4ad1, Cyp4d8, Cyp4e2, Cyp6a14, Cyp6a16, Cyp6a20, Cyp6a21, Cyp6a22, Cyp6a9, Cyp6t3, Cyp6u1, Cyp6v1, Cyp9b1, Cyp9b2, cype, Cypl, cyr, Cys, CysRS, CysRS-m, cyst, Cyt-b5, Cyt-b5-r, Cyt-c-p, Cyt-c1,
Cyt-c1L, D, D1, D12, D19A, D19B, D2hgdh, da, DAAM, Daao1, Dab, Dad, daed, dah, Dak1-RA, Dap160, dar1, dati, daw, Daxx, Dbct, dbeta3GnT, dbo, Dbp73D, dbr,
dco, Dcp-1, DCP2, Dcps, Dcr-2, Dcr-2-RA, DCTN1-p150, DCTN3-p24, DCTN4-p62, DCTN5-p25, DCTN6-p27, DCX-EMAP, Dd, Ddc, Ddx56, Deaf1, Debcl, defl, del, Den1, Desat1, Desat2, Det, Df31, Dfd,
Dg, Dgat2, Dgk, Dgkepsilon, dgo, Dgp-1, dgt1, dgt3, dgt5, Dh31, Dh44, Dh44-R2, Dhc1, Dhc16F, Dhc36C, Dhc64C, Dhc98D, dhd, Dhdds, Dhit, Dhod, Dhx15, dia, Diap1, Diap2,
Dic1, did, Diedel, Dif, dikar, Dim1, Dip-B, Dip-C, DIP2, Dis3, Dis3-RA, disco-r, dj-1beta, Dlc90F, dlg1, Dlg5, Dlic, Dlip1, Dlip3, Dlish, dlp, dlt, Dmel\CG30456, dmpd, dmrt93B,
dmt, Dmtn, Dna2, DnaJ-1, DnaJ-60, DnaJ-H, DnaJ-H-RB, DNAlig1, DNAlig3, dnc, dnd, dnt, Dnz1, Doa, dock, dod, Dok, Dolk, dom, dome, dop, Dop1R1, dor, Dora, dos,
Dp, dp-RC, Dp1, dp22, DPCoAC, Dph2, Dph4, Dph5, Dpit47, Dpm3, dpp, Dpp10, DppIII, dpr12, dpr12-RB, dpr13, dpr13-RB, dpr14, dpr17, dpr17-RA, dpr18, dpr2, dpy, Dpy-30L1, Drat,
drd, dre4, Dred, Dredd, Dref, Drep-2-RC, Drep2, drk, drl, drn, dro4-RA, dro6-RA, Droj2, Dronc, drongo, drongo-RC, drongo-RE, drosha, Drp1, drpr, Drsl1, Drsl4, Drsl6, DS00941.11, dsb,
Dscam3, dsd, dsd-RA, dsh, Dsor1, Dsp1, dsx, Dtg, dtn, Duba, DUBAI, dunk, Duox, dup, Dus1, Dus2, Dus3, Dus4, dUTPase, dwg, dx, dy, Dyb, Dyb-RC, Dyrk3,
Dyro, Dys, E(bx), E(Pc), e(r), E(spl)m3-HLH, E(spl)m5-HLH, E(spl)mbeta-HLH, E(spl)mdelta-HLH, E(spl)mgamma-HLH, E(var)3-9, e(y)3, E2f1, E2f2, E3, E5, Eaat1, Eaat2, Eaf, Eaf6, eag, eas, Eato, Eb1, Eb1-RA,
Eb1-RF, ebd1, ebd2, ebi, ebo, ec, ecd, Echs1, EcR, Edg84A, EDTP, eEF1alpha1, eEF1alpha2, eEF1gamma, eEF2, eEF5, Efa6, eff, Efr, eg, Egfr, Egfrap, egg, egh, egl,
Eglp1, Eglp2, Eglp4, Egm, egr, Eh, Ehbp1, eIF1, eIF1A, eIF2alpha, eIF2B-gamma-RA, eIF2Bbeta, eIF2Bdelta, eIF2Bepsilon, eIF2beta, eIF2Bgamma, eIF2gamma, eIF3a, eIF3b, eIF3c, eIF3d1, eIF3f1, eIF3g2, eIF3h, eIF3j,
eIF3l, eIF4A, eIF4B, eIF4E1, eIF4E6, eIF4EHP, eIF4G1, eIF4G2, eIF4H1, eIF5, eIF5B, eIF5B-RB, eIF6, Eig71Eb, Eig71Eb-RA, Eig71Ee, Eig71Eg, Eig71Eg-RA, Eip63E, Eip63F-1, Eip74EF, Eip75B, Eip93F, elB, elg1,
elm, Elo68beta, EloA, EloB, EloC, Elovl7, Elp1, Elp2, Elp3, Elp6, Elys, ema, emb, emc, EMC1, EMC3, EMC4, EMC5, EMC6, EMC7, emp, EMRE, en, enc, EndoA,
EndoG, EndoGI, endos, Eno, ens, ens-RA, Ent1, Eo, Eogt, Epac, Epg5, Ephrin, epsilonCOP, Ercc1, eRF1, eRF3, ergic53, erm, Ero1L, ERp44, ERR, Es2, esc, esg, esn,
Esyt2, Etf-QO, ETHR, ETHR-RA, Ets21C, Ets96B, Ets97D, eve, Evi5, ewg, exd, exex, Exn, Exo70, exu, ey, eyg, eyg-RA, f-cup, fab1, fabp, Fadd, faf, fal, Fam92,
Fancd2, FANCI, Fancl, Fancm, fand, fas, fas-RA, Fas1, Fas2, Fas3, FASN2, fat-spondin, Fatp1, Fatp3, fax, Fbl6, Fbp1, Fbw5, Fbxl4, Fbxl7, FBXO11, Fbxo42, fdl, Fdx1, FeCH,
Fem-1, fend, feo, FER, Fer1, Fer1HCH, Fer1HCH-RB, Fer2LCH, Fer3, fest, fh, Fhos, Fib, Fibp, Fic, fidipidine, Fie, fipi, FipoQ, Fit1, Fit2, Fitm, fiz, Fkbp12, Fkbp39,
Fkbp59, fl(2)d, Flacc, Flad1, Flad2, FLASH, flfl, fliI, fln, Flo1, Flo2, flr, flw, flz, Fmo-2, Fmr1, fmt, fng, Fnta, foi, for, FoxK, foxo, FoxP, Fpgs1,
Fpgs2, Fpps, fra, fra-RA, fray, FRG1, frj, Frl, frtz, fru, fry, fs(1)h, fs(1)K10, fs(1)N, fs(1)Ya, fs(1)Yb, Fs(2)Ket, fsd, Fsh-RB, Fsn, ftz-f1, fu, Fuca, FucT6, FucTA,
FucTC, FucTD, Fum1, Fur1, fus, futsch, fuz, fwd, fwe, fws, fz, fz2, fz3, fz4, fzo, fzr, fzr2, fzy, g, G9a, GAA1, GABA-B-R3, Gabat, Gad1, Gadd45,
Gagr, Gale, galectin, galectin-RA, Galk, galla-1, galla-2, Galphai, Galphao, Galphaq, Galphas, GalT1, gammaCOP, gammaSnap1, gammaTub37C, GAPcenA, Gapdh1, Gapdh2, GAPsec, Gart, garz, Gasp, Gasz, GATAe, GatB,
GatC, gb, Gba1b, gbb, Gbeta13F, Gbeta5, Gbeta76C, Gbs-70E, Gbs-76A, GC, GC1, GckIII, gcl, Gclc, Gclm, Gcn2, Gcna, GCS1, GCS2alpha, GCS2beta, Gdap1, Gdap2, Gdh, Gdi, gdl,
Ge-1, Gef26-RC, GEFmeso, geko, Gem3, geminin, Gen, Gfat2, gfzf, Gga, Ggamma1, Ggamma30A, Ggt-1, gh06087, ghi, GILT2, Gint3, Gip, Girdin, gish, Git, Gk1, Gk2, GLaz, GLaz-RA,
GlcAT-P, GlcAT-S, GlcT, Gld, glec, Glg1, GlnRS, glo, Glo1, glob2, Glos, GLS, glu, GluRIIA, GluRIIE, GluRS-m, Glut1, Glut3, Glut4EF, Glyat, Glycogenin-RB, Glyp, GlyRS, Glys, GlyT,
GM130, Gmap, Gmd, gNacalpha, GNBP3, Gnf1, Gnpat, Gnptab, gny, goe, gol, Golgin245, Gorab, Gos28, Got1, Gp150, Gp150-RC, Gp210, Gp93, Gpat4, Gpdh1, Gpdh3, GPHR, Gpi1-RA, Gpo1,
gpp, Gprk1, Gr28b, Gr32a, Gr43a, Gr59e, Gr59f, Gr5a, Gr61a, Gr63a, Gr64d, Gr64e, Gr64f, Gr66a, Gr94a, Gr9a, Graf, GramD1B, grau, grh, Grip128, Grip75, Grip84, grn, gro,
grp, Grp170, grsm, Grx3, Grx5, gs, Gs1, Gsc, GstD1, GstD10, GstD11, GstD7, GstE12, GstE13, GstE3, GstO1, GstO2, GstS1, GstT1, GstT3, GstZ2, Gtp-bp, Gtpx, gudu, Gug,
gukh, gus, gw, gwl, GXIVsPLA2, GYC, Gyc76C, Gyc88E, Gyc89Da, Gyc89Db, Gycalpha99B, Gycbeta100B, Gyg, gzl, H, H2.0, Hacd2, Hacl, Had1, Hakai, ham, hang, Hasp, Haspin, hay,
hb, hbs, hbs-RB, HBS1, Hcf, Hcs, hd, HDAC1, HDAC3, HDAC4, HDAC4-RB, HDAC6, HDAC6-RB, heca, hdm, hebe, hec, Hecw, Hel25E, Hel89B, Helz, Hem, HemK2, hep, heph,
her, HERC2, Herc4, Hers, Hex-A, Hex-t2, Hexim, Hexo2, Hey, hfp, hfw, hgo, Hgsnat, Hibch, Hil, Hinfp, HIP, HIP-R, Hip1, Hip14, Hipk, HIPP1, Hira, His1:CG33801, His2Av,
His3.3A, His3.3B, His4:CG31611, HisCl1, HisRS, HisT, hiw, Hk, HLH4C, hll, Hmbs, Hmg-2, Hmgcl, Hmgcr, Hmgs, HmgZ, Hml, Hmr, Hmt4-20, hmw, Hnf4, hng1, hng2, HnRNP-K, hoe1,
hoe2, hoip, homer, homer-RB, hook, hop, Hou, how, HP1b, HP1D3csd, HP4, HP5, HP5-RB, Hph, hpo, hppy, HPS1, HPS4, Hr39, Hr4, Hr51, Hr83, Hr96, Hrb87F, Hrb98DE,
hrg, Hrs, Hs2st, Hs3st-B, Hs6st, Hsc20, Hsc70-3, Hsc70-4, Hsc70-5, Hsdl2, Hsepi, Hsp110, Hsp23, Hsp60A, Hsp67Ba, Hsp67Bc, Hsp68, Hsp70Ba, Hsp83, HSPC300, hth, htk, HtrA2, hts, Hus1-like,
HUWE1, hwt, Hyccin, hyd, Hydr1, Hyls1, hyx, I-2, I-3, IA-2, Ibf1, Ibf2, Ice1, Ice2, ich, icln, Icmt, ida, ida-RA, Ide, Idgf1, Idgf3, Idgf5, Idh, Idh-RC,
Idh3a, Idh3b, Idi, Idua, if, ifc, Ifrd1, IFT52, IFT57, Ih, Ih-RF, Ih-RH, ihog, IKKbeta, IKKepsilon, IleRS, IleRS-m, Ilk, Ilp4, Ilp5, Ilp8, IM18, imd, Imp, Impbeta11,
ImpE2, ImpL2, inaE, inaF-A, inc, Indy, Indy-2, Ing3, Ino80, Inos, INPP5E, InR, IntS10, IntS11, IntS12, IntS6, IntS8, inv, Invadolysin, Inx3, Inx5, iotaTry, Ip259, Ip6k, IPIP,
Ipk2, iPLA2-VIA, Ipo9, Ipp, Ir25a, Ir48c, Ir56c, Ir60a, Ir60b, Ir60e, Ir62a, Ir76a, Ir7a, Ir7d, Ir93a, Ir94c, Irbp, Irbp18, Irc, ire-1-RC, Ire1, Iris, Irk3, Irp-1A, Irp-1B,
Iru, IscU, Isha, isoQC, Iswi, ITP, itpl1, itpl2, Itpr, ix, Iyd, jagn, janA, janB, jar, Jarid2, Jasper, jb, jbug, jet, jet-RA, Jhbp1, Jhbp3, Jhe2, Jheh2,
Jheh3, JhI-21, jigr1, JIL-1, jim, jing, JMJD6, JMJD7, jog-RB, Jon65Ai, jp, Jra, jumu, Jupiter, jvl, Jwa, Kank, Kap-alpha1, Kap-alpha3, Kap3, kappaTry, Karybeta3, kat-60L1, Kat60, kat80,
katanin-60-RA, kay, kcc, Kcmf1, KdelR, Kdm2, Kdm3, Kdm5, kdn, Keap1, Kebab, kek4, kek5, ken, kermit, key, KFase, Khc, Khc-73, kibra, Kif3C, kirre, kirre-RA, kis, kis-RA,
kis-RC, kkv, kkv-RC, klar, Klc, Klp10A, Klp31E, Klp3A, Klp54D, Klp64D, Klp67A, Klp68D, Klp98A, klu, Kmn2, kmr, kn, koi, koi-RA, koko, koko-RF, kon, Kots, Kpc1, Kpc2,
Kr, Kr-h2, kra, kraken, kri, krimp, Krn, ksh, kst, kto, ktub, Ku80, kug, kuk, kuk-RB, Kul, kune, kuz, Kyat, kz, L, l(1)10Bb, l(1)G0004, l(1)G0196, l(1)G0289,
l(1)G0320, l(2)05287, l(2)05714, l(2)05714-RB, l(2)10685, l(2)34Fd, l(2)37Bb, l(2)gd1, l(2)k01209, l(2)k04810, l(2)k05819, l(2)k05819-RB, l(2)k09022, l(2)k09848, l(2)k09913, l(2)k10201, l(2)k14505, l(2)not2, l(3)04053, l(3)05822, l(3)72Dn, l(3)73Ah, l(3)76BDm, l(3)80Fg, l(3)82Fd-RB,
l(3)82Fd-RG, l(3)82Fd-RJ, l(3)82Fd-RM, l(3)82Fd-RN, l(3)82Fd-RQ, l(3)87Df, l(3)L1231, l(3)mbt, l(3)neo38, l(3)psg2, La, La2, Lac, lace, Lam, Lamp1, Lamtor1, LanB1, LanB2, lap, Lap1, Lar, larp, Larp4B, Larp7,
Lasp, lbk, lbk-RA, LBR, Lcch3, Lcp9, ldbr, lds, Ldsdh1, Leash, lectin-22C, lectin-28C, lectin-30A, lectin-46Ca, lectin-46Cb, Lectin-galC1, Lerp, Lerp-RA, Letm1, LeuRS-m, levy, Lgr1, Lhr, lic, lig,
lili, lilli, Lim1, Lim3, Lime, lin, Lint-1, Lint-O, Liprin-alpha, Liprin-beta, Lis-1, Lk6, Lkb1, lmgA, lmgB, Lmpt, Lmx1a, lncRNA:noe, Lnk, Lnpk, loaf, lobo, loco, loj, lok
